Organism: Homo sapiens
Source: ChEA3 tissue library, endocrine glands
Content: genes co-expressed with the factor in samples of this tissue

Co-expressed genes (300):
SNRNP70, INO80E, CLASRP, PABPN1, TAF1C, KAT2A, RHOT2, MAPK8IP3, AKAP8L, MATCAP1, ENGASE, ZNF513, ZNF76, TAFAZZIN, PILRB, ZMIZ2, MIB2, SRRT, RTEL1-TNFRSF6B, INPPL1, KIFC2, NPIPA1, CPSF1, TMEM259, ACAP3,
HDAC10, LRCH4, MTMR9LP, ATN1, HSF4, WDR6, ARHGAP33, AHSA2P, SH2B1, CCNL2, NOXA1, RP5-966M1.6, SGSM2, EML3, CROCC, NRBP2, ANAPC2, NFATC4, DCST2, PPP1R12C, ZDHHC8, CXXC1, TCIRG1, PRR14, GABBR1,
ACIN1, DUS1L, FAM193B, SH3GLB2, FHOD1, PLCH2, FGF17, FAM156B, RBM6, TSPYL2, MICALL2, TAF6L, GSDMD, STK36, LENG8, PBX2, MBD6, PNPLA7, AUP1, PARP10, FHIP2B, AP1G2, ANO8, ACBD4, STK25,
MAN2C1, ACADVL, DTX3, CDK5RAP3, DENND6B, ADAMTS10, PCBP4, TUBGCP6, E4F1, ABCA7, AKAP17A, PLA2G6, HDAC7, TSC2, RAPGEFL1, MSL1, LZTR1, PRPF40B, SRRM2, ABTB1, NPIPB3, VARS2, RP11-168A11.4, TSPOAP1, GSTM2,
PHLDB1, ENTPD6, TNK2, TLE5, DPH7, CENPT, ARFGAP1, AC255361.1, GIGYF1, CAPN10, IZUMO4, PPP1R35, POLRMT, STX16, UBA7, LUC7L, TRPC2, HEXD, ARHGEF1, MYO15B, ACCS, CLK2, CEP131, RECQL5, DVL1,
SCNN1D, INO80B, CNOT3, TBC1D3L, FUS, PRR12, SAFB, STAT6, LCAT, MTA1, TMEM255B, SUPT5H, TBKBP1, RHPN1, RGL3, TELO2, EXD3, NBEAL2, ILF3, TDRD10, MLXIPL, RNF31, ACAD11, TAOK2, AGAP3,
REG1A, BAHCC1, PCGF2, TMEM234, CDC16, VPS9D1, TYK2, FBRS, LAMA5, IL17RC, PJVK, ARGLU1, SAFB2, MUC6, FBF1, HYI, PRKRIP1, GAK, MXD4, AAAS, SRSF11, AKT1, CPSF7, PABPC1L, RTEL1,
TRIP10, APBB3, XAB2, D2HGDH, BEGAIN, ARAP3, MAP3K11, H2AB3, TIA1, REG1B, CRACR2B, TPCN1, ATP13A1, SNAPC4, NPEPL1, CRNN, RP11-5A19.5, PIGQ, PLEKHG5, SLC16A8, ARVCF, CCDC61, CSNK1G2, TRMT2A, CCDC188,
MST1P2, HIP1R, TRAPPC14, PAXX, MINK1, RING1, RGL2, SRSF5, MUS81, SPEG, TNS2, GPR17, VWA5B2, CLCN7, MAP3K6, MED25, OGFR, IDUA, ATG16L2, LUC7L3, RBM17, GPSM1, INTS11, ANKRD24, LIME1,
INS, CDK11B, COL22A1, PTOV1, PAN2, TNFRSF14, ZNF512B, KLHL17, CNOT12, ZNF276, AC138969.4, ZNF767P, ULK3, ZNF467, CIRBP, IRF3, DENND4B, U2AF2, SART1, GPT, RP11-231C14.4, POGZ, NISCH, PICK1, CTTN,
CDK9, CHKB, GGA3, ALLC, KMT2B, CALCOCO1, RPL9P29, PHF1, DLG4, KLKB1, ARHGAP27, CPT1B, HNRNPA2B1, FBXL6, GRK2, ASCC2, STRADA, LRRC45, EME2, RBCK1, SPSB3, NEIL1, VPS16, SYMPK, CELF3,
PARP6, DMPK, ADGRB1, MAPK11, CIC, PPP6R2, RAB11FIP3, PRSS50, CHTF18, RUSF1, PFDN6, KLK3, RNF112, TAB1, FAM50A, GOLGA6L9, PNN, ME3, ALS2CL, TTLL3, ACOX2, RXRB, CCDC57, ROBO3, FEV

Transcription factor: ZNF692 (zinc finger protein 692)
